Necturus maculosus: curated Gene Ontology annotations
Source: UniProt-GOA
Evidence codes: ISS sequence or structural similarity

nuclear receptor activity (molecular function, GO:0004879)
- THRA (Thyroid hormone receptor alpha): enables, ISS

thyroid hormone binding (molecular function, GO:0070324)
- THRA: enables, ISS
